Organism: Rattus norvegicus
Source: Alliance of Genome Resources disease annotations
Evidence codes: IEA electronic annotation

Associated genes (1):
- Adar (adenosine deaminase, RNA-specific): implicated via orthology, IEA based on ADAR (Hsa)

Disease: dyschromatosis symmetrica hereditaria
A pigmentation disease characterized by progressively pigmented and depigmented macules, often mixed in a reticulate pattern, concentrated on the dorsal extremities.
Identifier: DOID:0060257
Synonyms: DSH; DSH1; Dyschromatosis Symmetrica Hereditaria 1; Familial reticulate acropigmentation of Dohi; RAD; reticulate acropigmentation of Dohi
Parent terms: is a pigmentation disease
